cytolytic granule
Xenopus laevis, Gene Ontology annotations

A specialized secretory lysosome that is present in cells with cytolytic capability such as cytotoxic T lymphocytes and natural killer cells. Cytolytic granules mediate the storage and regulated excretion of lytic molecules for killing of target cells.

Identifier: GO:0044194
Parent terms: is a lysosome
Child terms with annotated genes: cytolytic granule membrane (2)
Aspect: cellular component
Evidence codes: IEA electronic annotation

Genes annotated directly (2):
- tial1.L (TIA1 cytotoxic granule-associated RNA binding protein-like 1 L homeolog): located in, IEA
- tial1.S (TIA1 cytotoxic granule-associated RNA binding protein-like 1 S homeolog): located in, IEA

Further genes annotated to more specific terms (2):
- lamp1.L (lysosomal-associated membrane protein 1 L homeolog)
- lamp1.S (lysosomal-associated membrane protein 1 S homeolog)
